Gene set: H3K4me3_CD19 Primary Cells (part 2 of 3)
Species: Homo sapiens
Database: Harmonizome dataset Roadmap Epigenomics Histone Modification Site Profiles
Set type: histone modification site profile
Association: gene-histone modification site profile associations by modification of histone near gene in cell or tissue
Measurement: histone DNA-binding by ChIP-seq

Genes, continued:
H2BC9, H4C1, H4C15, H4C3, H6PD, HACD1, HACD2, HACD3, HACD4, HACE1, HACL1, HADH, HAL, HAP1, HAR1B, HARS1, HARS2, HAS3, HAUS4, HAUS5, HAUS6, HAX1, HBEGF, HBM, HBP1,
HBS1L, HCCS, HCG11, HCG4, HCN2, HCRTR1, HDAC11, HDAC4, HDAC5, HDAC9, HDGFL2, HDGFL3, HDHD2, HDHD5-AS1, HDX, HEATR1, HEATR5A, HEATR6, HEBP2, HECTD2, HELLS, HELQ, HELZ2, HEMK2, HENMT1,
HERC1, HERC2P2, HERC5, HERC6, HERPUD2, HES1, HES4, HES6, HEXA, HEXA-AS1, HEXB, HEY1, HEYL, HFM1, HGS, HHIPL1, HIBADH, HID1, HIGD1A, HIGD2A, HIGD2B, HILPDA, HINFP, HINT2, HIPK2,
HIRA, HIRIP3, HJURP, HK3, HLA-L, HLX, HMBOX1, HMBS, HMCN1, HMG20B, HMGCL, HMGCR, HMGN2, HMGN4, HMGN5, HMMR, HMOX1, HMOX2, HMX3, HNRNPA1L2, HNRNPA3, HNRNPD, HNRNPH2, HNRNPLL, HNRNPM,
HNRNPUL2, HNRNPUL2-BSCL2, HOMER1, HOMEZ, HOOK1, HOOK3, HORMAD2, HOTTIP, HOXA4, HOXA6, HOXD1, HOXD11, HOXD9, HP1BP3, HPCAL1, HPDL, HPN, HPS4, HRH2, HRH3, HROB, HS1BP3, HS2ST1, HSBP1L1, HSCB,
HSD11B2, HSD17B10, HSD17B14, HSD17B7, HSD17B7P2, HSD52, HSDL2, HSF1, HSP90B1, HSPA12A, HSPA13, HSPA14, HSPA4, HSPA4L, HSPBP1, HSPD1, HSPE1, HSPE1-MOB4, HSPG2, HSPH1, HTATIP2, HTATSF1, HTR1E, HTR7P1, HTT,
HTT-AS, HUNK, HYAL3, HYCC2, HYI, HYKK, IAH1, IARS1, IBA57, IBTK, ICA1L, ICAM1, ICE1, ICE2, ID1, IDE, IDH3A, IDH3B, IDH3G, IDI1, IDNK, IFI27L2, IFI6, IFIT3, IFIT5,
IFT20, IFT22, IFT25, IFT27, IFT38, IFT52, IFT56, IFT70A, IFT70B, IFT74, IFT81, IFT88, IFTAP, IGF1R, IGF2BP1, IGF2BP2, IGFBP6, IGFBP7, IGHMBP2, IGSF3, IGSF9, IKBKB, IKBKG, IKZF4, IKZF5,
IL10RB, IL12A, IL12RB1, IL15, IL17C, IL6, IL6ST, IL7, ILDR1, ILDR2, ILF2, ILF3, ILK, ILKAP, ILRUN, IMMP1L, IMMP2L, IMP4, IMPA1, IMPA2, IMPACT, INAVA, INCA1, ING2, ING3,
ING5, INGX, INIP, INKA2, INO80, INO80E, INPP4B, INPP5B, INPP5F, INPP5K, INSIG2, INSM1, INSR, INTS12, INTS13, INTS14, INTS15, INTS3, INTS4, INTS4P1, INTS5, INTS6, INTS7, INTS8, INTS9,
INVS, IP6K1, IPMK, IPO13, IPO9, IPPK, IQCE, IQCH, IQGAP2, IQUB, IRAG1-AS1, IRAK1BP1, IRAK3, IREB2, IRF2BP1, IRF6, IRGM, IRGQ, IRS2, IRS4, ISCA1, ISG15, ISM2, ISOC1, ISOC2,
ISY1, ISY1-RAB43, ITFG2, ITGA2, ITGA3, ITGA9, ITGAM, ITGAV, ITGB1, ITGB1BP1, ITGB3, ITGB3BP, ITGB8, ITIH5, ITPR3, ITPRIPL2, ITSN1, IWS1, JADE2, JAM2, JAZF1, JAZF1-AS1, JCAD, JHY, JKAMP,
JMJD1C, JOSD1, JOSD2, JPH2, JPT2, JRKL, KANK1, KANK2, KANK3, KANSL2, KAT7, KATNAL1, KATNAL2, KATNB1, KATNIP, KBTBD11, KBTBD2, KBTBD3, KBTBD4, KCMF1, KCNA5, KCNAB3, KCNC4, KCNE1, KCNE3,
KCNG3, KCNH1, KCNH2, KCNJ10, KCNJ11, KCNJ5, KCNK13, KCNK15, KCNK17, KCNMA1, KCNMB3, KCNMB4, KCNN3, KCNQ1OT1, KCNQ3, KCNQ4, KCNQ5, KCNS3, KCTD10, KCTD11, KCTD13, KCTD15, KCTD16, KCTD17, KCTD19,
KCTD2, KCTD21, KCTD5, KCTD7, KCTD8, KCTD9, KDELR3, KDF1, KDM1B, KDM4A, KDM4D, KDM8, KDSR, KGD4, KHDC4, KHDRBS1, KHDRBS3, KIAA0319, KIAA0319L, KIAA0586, KIAA0825, KIAA1143, KIAA1217, KIAA1549, KIAA1958,
KIDINS220, KIF13A, KIF13B, KIF14, KIF15, KIF17, KIF18B, KIF19, KIF1C, KIF20A, KIF20B, KIF21A, KIF22, KIF23, KIF27, KIF2C, KIF4A, KIF5A, KIF6, KIF7, KIF9, KIFAP3, KIFBP, KIFC2, KIFC3,
KIN, KIRREL1, KIRREL2, KIZ, KL, KLF14, KLF15, KLF3, KLF7, KLHDC2, KLHDC3, KLHDC4, KLHDC8B, KLHL11, KLHL12, KLHL13, KLHL18, KLHL2, KLHL22, KLHL25, KLHL26, KLHL27, KLHL29, KLHL32, KLHL35,
KLHL42, KLHL8, KMT5A, KMT5B, KMT5C, KNDC1, KPNA4, KPNA5, KPNB1, KPTN, KRABD3, KRABD4, KREMEN1, KRIT1, KRR1, KRT18, KRTCAP2, KXD1, KYAT1, KYAT3, L2HGDH, L3HYPDH, L3MBTL4, LACC1, LACTB,
LAMA3, LAMA5, LAMC1, LAMP3, LAMTOR3, LANCL1, LAPTM4B, LARP1B, LARS1, LARS2, LAS1L, LCMT1, LCMT2, LCORL, LDAF1, LDB2, LDLRAD3, LDOC1, LENG1, LEPR, LEPROT, LETM1, LETM2, LETMD1, LFNG,
LGALS3BP, LGALS8-AS1, LGALSL, LGI3, LGR5, LHFPL1, LHFPL6, LHX6, LHX9, LIAS, LIAT1, LIF, LIG1, LIG3, LIG4, LILRB1, LIMA1, LIMCH1, LIMD2, LIMK1, LIMS1, LIN52, LIN7A, LIN7B, LIN7C,
LIN9, LINC00092, LINC00115, LINC00240, LINC00336, LINC00466, LINC00467, LINC00471, LINC00472, LINC00526, LINC00574, LINC00652, LINC01465, LINC01558, LINC02693, LINC02913, LIPA, LIPT1, LIPT2, LLGL2, LLPH, LMAN1, LMAN2L, LMBR1, LMTK1,
LMTK3, LNP1, LNPK, LNX1, LOC100128398, LOC100129518, LOC100130093, LOC100130451, LOC100130691, LOC100130950, LOC100130987, LOC100131347, LOC100132352, LOC100132356, LOC100132891, LOC100134368, LOC100134868, LOC100240735, LOC100268168, LOC100270746, LOC100272217, LOC100287015, LOC100287944, LOC100288069, LOC100288842,
LOC100288846, LOC100289230, LOC100289511, LOC100294362, LOC100499484, LOC100505715, LOC100506023, LOC100506083, LOC100506178, LOC100506368, LOC100506469, LOC100506804, LOC100507053, LOC100507462, LOC100507501, LOC148413, LOC148709, LOC150776, LOC155060, LOC257396, LOC283194, LOC283335, LOC283683, LOC283856, LOC283922,
LOC284648, LOC284798, LOC285626, LOC339529, LOC339803, LOC339874, LOC344967, LOC375196, LOC389705, LOC389765, LOC399815, LOC401052, LOC439994, LOC440461, LOC441242, LOC441666, LOC554206, LOC642846, LOC642852, LOC643387, LOC643542, LOC643733, LOC643770, LOC645166, LOC645513,
LOC646762, LOC646903, LOC646999, LOC648987, LOC652276, LOC654342, LOC728024, LOC728323, LOC728392, LOC728613, LOC728730, LOC728743, LOC728752, LOC728819, LOC730101, LONP1, LONP2, LOXL4, LPAR1, LPAR2, LPCAT3, LPCAT4, LPIN1, LPP, LPP-AS2,
LRAT, LRCH3, LRFN2, LRFN5, LRGUK, LRIF1, LRIG1, LRIG3, LRP12, LRP3, LRPAP1, LRPPRC, LRR1, LRRC1, LRRC10B, LRRC14B, LRRC20, LRRC23, LRRC25, LRRC28, LRRC34, LRRC36, LRRC38, LRRC3B, LRRC40,
LRRC47, LRRC49, LRRC4C, LRRC58, LRRC70, LRRC75B, LRRC8A, LRRC8B, LRRC8C, LRRC8D, LRRCC1, LRRFIP1, LRRIQ1, LRRIQ3, LRTOMT, LRWD1, LSG1, LSM14B, LSR, LSS, LTAP1, LTBP1, LTBP3, LTBR, LVRN,
LXN, LY6S-AS1, LYAR, LYPD6, LYRM2, LYRM4, LYRM9, LYSET, LYSMD1, LYSMD3, LYSMD4, LYST, LZTFL1, M6PR, MACF1, MACO1, MACROD1, MAD2L1, MAEA, MAF, MAF1, MAFB, MAFF, MAFG-AS1, MAGI1,
MAGI2, MAGI3, MAGOHB, MAIP1, MAK, MAK16, MAL, MALSU1, MAN1B1, MAN2B2, MAN2C1, MANBA, MANEA, MANEAL, MANF, MAP1LC3B2, MAP2, MAP2K1, MAP2K5, MAP2K7, MAP3K10, MAP3K11, MAP3K13, MAP3K15, MAP3K3,
MAP3K7, MAP3K9, MAP4K1, MAP4K3, MAP6, MAP6D1, MAP7, MAPDA, MAPK1, MAPK11, MAPK1IP1L, MAPK8IP1, MAPK8IP2, MAPK8IP3, MAPK9, MAPKAP1, MAPKBP1, MAPRE1, MAPRE3, MARCHF2, MARCHF5, MARK1, MARK2P9, MARK4, MARVELD1,
MARVELD2, MAST2, MASTL, MATCAP2, MATN2, MATN3, MATR3, MAVS, MAX, MAZ, MBD5, MBIP, MBOAT1, MBOAT2, MBOAT7, MBTPS1, MCCC1, MCCC2, MCEE, MCF2L, MCFD2, MCM10, MCM2, MCM3, MCM4,
MCM5, MCM6, MCMBP, MCMDC2, MCOLN2, MCOLN3, MCPH1, MCRS1, MCTP1, MCTS1, MCTS2, MCU, MDFI, MDGA1, MDH2, MDK, MDM2, MDS2, ME2, MEA1, MED1, MED10, MED14, MED16, MED20,
MED22, MED23, MED26, MED28, MED29, MED30, MED31, MED6, MED7, MED8, MEF2B, MEGF6, MEGF8, MEIOC, MELK, MELTF, MEMO1, MERTK, MESP2, METAP1, METAP1D, METAP2, METRN, METTL1, METTL13,
METTL15, METTL16, METTL18, METTL23, METTL25, METTL27, METTL2B, METTL4, METTL6, MEX3B, MEX3D, MFAP3, MFHAS1, MFN1, MFSD1, MFSD2B, MFSD6, MGAT1, MGAT2, MGAT5B, MGC45800, MGC72080, MGLL, MGME1, MGMT,
MGST3, MICAL2, MICALL2, MICOS10, MICOS10-NBL1, MICU3, MIDEAS, MIER1, MIF, MIGA1, MIMS1, MIMS2, MINDY3, MINK1, MIPOL1, MIR1181, MIR1260B, MIR1470, MIR152, MIR1538, MIR210, MIR210HG, MIR2110, MIR212, MIR2277,
MIR22HG, MIR2682, MIR3150A, MIR3150B, MIR3178, MIR3180-5, MIR3184, MIR31HG, MIR3202-1, MIR3202-2, MIR320A, MIR330, MIR3621, MIR3652, MIR365A, MIR3665, MIR3667HG, MIR3928, MIR3936HG, MIR423, MIR4434, MIR4449, MIR4453HG, MIR4479, MIR4523,
MIR4645, MIR4651, MIR4665, MIR4706, MIR4707, MIR4738, MIR4741, MIR4754, MIR4767, MIR4783, MIR4787, MIR564, MIR574, MIR596, MIR611, MIR623, MIR636, MIR638, MIR648, MIR760, MIR762, MIRLET7A1, MIRLET7I, MIS12, MIS18A,
MISO1, MITD1, MIX23, MIXL1, MKI67, MKKS, MKNK1, MKRN2, MKS1, MLC1, MLF1, MLF2, MLH3, MLYCD, MMAA, MMACHC, MME, MMP11, MMP16, MMP24, MMP28, MMRN1, MMS22L, MMUT, MN1,
MNDA, MNT, MNX1, MOAP1, MOCOS, MOCS2, MOCS3, MOGAT1, MON2, MORC2-AS1, MORN1, MORN2, MOSMO, MOSPD2, MOXD1, MPHOSPH6, MPI, MPLKIP, MPND, MPP1, MPP3, MPV17, MPV17L, MPV17L2, MPZL3,
MRAP2, MRE11, MRFAP1, MRGBP, MRM2, MRM3, MRNIP, MRPL10, MRPL11, MRPL14, MRPL15, MRPL17, MRPL18, MRPL2, MRPL20, MRPL21, MRPL28, MRPL3, MRPL30, MRPL32, MRPL37, MRPL39, MRPL4, MRPL43, MRPL45,
MRPL45P2, MRPL46, MRPL47, MRPL50, MRPL55, MRPL9, MRPS10, MRPS11, MRPS12, MRPS14, MRPS15, MRPS17, MRPS2, MRPS21, MRPS23, MRPS25, MRPS26, MRPS27, MRPS33, MRPS35, MRPS7, MRPS9, MRRF, MRTFA, MRTFB,
MRTO4, MS4A7, MSANTD3, MSANTD4, MSH2, MSI1, MSL3B, MSMO1, MST1R, MT1E, MT1F, MT1IP, MT1M, MTARC2, MTCH2, MTERF1, MTERF2, MTERF4, MTF1, MTFR1, MTFR2, MTG2, MTHFS, MTHFSD, MTIF2,
MTMR1, MTMR2, MTMR8, MTR, MTREX, MTRF1, MTRF1L, MTRFR, MTRR, MTSS2, MTX1, MTX3, MUL1, MVB12A, MVB12B, MVD, MVK, MX1, MXRA7, MYBL1, MYCBP, MYCBPAP, MYCNOS, MYDGF, MYH10,
MYH7B, MYL6B, MYL9, MYLK-AS1, MYNN, MYO10, MYO18A, MYO1B, MYO1D, MYO5A, MYO5C, MYO6, MYO9A, MYO9B, MYOF, MYOM2, MYORG, MYRF, MYRIP, MYZAP, MZT1, MZT2A, MZT2B, N4BP2, N4BP2L2,
NAA25, NAA38, NAA40, NAA60, NAA80, NAB1, NAB2, NABP1, NACAD, NAGPA, NAMPT, NANP, NANS, NAP1L3, NAP1L5, NAPEPLD, NAPRT, NAT10, NAT14, NAT9, NATD1, NBAS, NBEAL1, NBPF1, NBPF3,
NBR1, NBR2, NCAM2, NCAPD2, NCAPD3, NCAPG2, NCBP1, NCBP2, NCDN, NCEH1, NCK1, NCKAP1, NCKAP5L, NCKIPSD, NCMAP, NCOA7, NCOR2, NCR1, NCS1, NCSTN, NDC80, NDNF, NDOR1, NDRG3, NDRG4,
NDST2, NDUFA10, NDUFA11, NDUFA12, NDUFA13, NDUFA6, NDUFA7, NDUFA9, NDUFAF1, NDUFAF4, NDUFAF5, NDUFAF6, NDUFB1, NDUFB10, NDUFB11, NDUFB2, NDUFB3, NDUFB5, NDUFB6, NDUFB9, NDUFS7, NDUFS8, NDUFV3, NECAB1, NECAB3,
NECTIN1, NECTIN2, NEDD4, NEDD4L, NEDD8, NEDD8-MDP1, NEFM, NEIL3, NEK10, NEK11, NEK2, NEK4, NEK5, NELFB, NENF, NEO1, NET1, NEU1, NEU3, NEURL1, NEURL1B, NEURL2, NEURL3, NEUROG3, NFAT5,
NFATC1, NFATC2, NFE2L1, NFIA, NFIC, NFIX, NFKBIB, NFRKB, NFX1, NFXL1, NFYA, NFYB, NGDN, NGLY1, NHEJ1, NHLRC1, NHLRC2, NHLRC4, NHP2, NHSL2, NHSL3, NIBAN3, NICN1, NICOL1, NID1,
NID2, NIF3L1, NIFK, NINL, NIP7, NIPAL1, NIPAL2, NIPAL4, NIPBL, NIPSNAP1, NIPSNAP2, NIPSNAP3A, NIT2, NKAIN2, NKAIN3, NKAPD1, NKIRAS2, NKRF, NKX1-2, NKX2-3, NKX3-1, NKX3-2, NLN, NLRP12, NLRP3,
NMB, NME4, NME5, NME6, NME7, NME9, NMNAT1, NMNAT3, NMT1, NMT2, NNAT, NOA1, NOC2L, NOC4L, NOCT, NOG, NOL11, NOL3, NOL6, NOL8, NOMO2, NOP14, NOP16, NOP9, NOS1AP,
NOXA1, NPAS1, NPAS3, NPBWR1, NPC2, NPL, NPM1, NPM3, NPPC, NPTN, NPTX1, NPTX2, NPTXR, NPY, NPY1R, NQO1, NR1D2, NR2C2, NRARP, NRBP1, NRDE2, NRF1, NRG2, NRG3, NRGN,
NRIP3, NRP1, NRP2, NSA2, NSD2, NSDHL, NSL1, NSMCE2, NSUN2, NSUN3, NT5C1A, NT5C3A, NT5C3B, NT5DC3, NTAN1, NTAQ1, NTHL1, NTN4, NTNG2, NTPCR, NTRK3, NUBPL, NUCB2, NUCLEOLIN, NUDC,
NUDCD1, NUDT11, NUDT12, NUDT14, NUDT16, NUDT16L1, NUDT16L2P, NUDT17, NUDT18, NUDT19, NUDT2, NUDT21, NUDT6, NUDT7, NUDT8, NUDT9, NUF2, NUFIP1, NUMA1, NUMBL, NUP107, NUP133, NUP188, NUP214, NUP35,
NUP54, NUP58, NUP62CL, NUP85, NUP93, NUSAP1, NUTF2, NXN, NXPH4, NXT1, OAF, OARD1, OASL, OAZ3, OBI1, OCA2, OCEL1, ODF2L, ODR4, OFD1, OGDH, OGFOD1, OGFOD3, OIP5, OIP5-AS1,
OLA1, OLFML2B, OLIG2, OLMALINC, ONECUT2, OPA1, OPHN1, OPLAH, OPTN, OR2L13, ORC1, ORC2, ORMDL1, ORMDL2, OSBP, OSBP2, OSBPL1A, OSBPL3, OSBPL5, OSBPL6, OSCP1, OSGEP, OSGEPL1, OSM, OSMR,
OSTC, OSTM1, OTUB2, OTUD4, OTULIN, OTULINL, OVCA2, OXGR1, OXLD1, OXNAD1, OXSM, P2RX4, P2RY1, P2RY2, P3H1, P3H4, P4HA2, P4HA3, PABIR1, PABPC1L, PACC1, PACRG, PACRGL, PACS1, PACS2,
PACSIN1, PACSIN3, PADI2, PAF1, PAFAH1B3, PAIP2B, PAK1, PAK4, PAK6-AS1, PALM, PALM2AKAP2, PALS1, PALS2, PAM, PAM16, PAN3-AS1, PANX1, PANX2, PAOX, PAPLN, PAPOLA, PAPOLB, PAPSS1, PAQR3, PAQR5,
PAQR8, PARD3B, PARD6A, PARD6B, PARD6G, PARG, PARK7, PARP11, PARP3, PARPBP, PARS2, PASK, PATJ, PATL1, PAXBP1, PAXX, PBDC1, PBK, PBRM1, PBX1, PBX3, PC, PCBD2, PCBP4, PCCA,
PCDH1, PCDH18, PCDHAC1, PCDHGA10, PCED1A, PCED1B, PCGF6, PCIF1, PCLO, PCMTD2, PCNP, PCNT, PCNX2, PCOTH, PCSK6, PCYOX1L, PCYT1A, PDAP1, PDCD10, PDCD11, PDCD2, PDCD2L, PDCD4, PDCD5, PDCD6,
PDCD6IP, PDCL, PDCL3, PDE4DIP, PDE6D, PDE8B, PDGFA, PDGFC, PDGFRB, PDHA1, PDHB, PDHX, PDIA3, PDIA4, PDIA6, PDK1, PDK3, PDK4, PDLIM4, PDLIM5, PDLIM7, PDP1, PDSS1, PDSS2, PDXDC1,
PDXDC2P-NPIPB14P, PDZD11, PDZRN4, PEA15, PEAK1, PEBP1, PECR, PEDS1, PEDS1-UBE2V1, PEF1, PEG10, PELI2, PELI3, PELO, PEPD, PER2, PERP, PES1, PET100, PET117, PEX1, PEX10, PEX11A, PEX11G, PEX13,
PEX16, PEX19, PEX26, PEX3, PEX39, PEX5L, PEX7, PFDN1, PFKFB2, PFKFB4, PFN2, PFN4, PGAM5, PGAP1, PGAP3, PGBD1, PGBD2, PGCKA1, PGF, PGGHG, PGLS, PGM2, PGM2L1, PGM5, PGPEP1,
PHAF1, PHB1, PHB2, PHC1, PHETA1, PHF1, PHF10, PHF11, PHF14, PHF19, PHF20L1, PHF21B, PHF24, PHF7, PHKA1, PHKA2, PHKB, PHKG2, PHLDA3, PHOSPHO1, PHOSPHO2, PHOSPHO2-KLHL23, PHTF1, PHTF2, PI4KA,
PIANP, PIAS2, PIAS3, PIAS4, PICK1, PIDD1, PIEZO2, PIGA, PIGC, PIGK, PIGM, PIGP, PIGU, PIGV, PIGZ, PIK3CA, PIK3R1, PIK3R2, PIK3R4, PIK3R6, PILRB, PIMREG, PIN4, PINK1, PINX1,
PIP4K2C, PIP4P2, PIP5K1B, PIP5KL1, PIR, PITHD1, PITPNB, PITPNC1, PITRM1, PITX3, PJA1, PJVK, PKD1, PKD2, PKD2L2, PKDCC, PKMYT1, PKN1, PKN2, PKNOX1, PKP2, PLA2G12A, PLA2G4A, PLA2G4C, PLA2G6,
PLA2R1, PLAGL1, PLAGL2, PLBD1, PLBD2, PLCB1, PLCB2, PLCB4, PLCD3, PLCG1, PLCL1, PLCXD1, PLCXD2, PLD1, PLD2, PLD3, PLEK2, PLEKHA1, PLEKHA5, PLEKHA7, PLEKHA8P1, PLEKHF1, PLEKHG3, PLEKHH1, PLEKHH2,
PLEKHM1P1, PLEKHM3, PLGRKT, PLIN2, PLIN3, PLIN5, PLK1, PLK2, PLK4, PLLP, PLOD1, PLOD2, PLOD3, PLP2, PLPP1, PLPPR5, PLRG1, PLS1, PLS3, PLSCR4, PLXNA2, PLXNA3, PLXNA4, PM20D1, PM20D2,
PMEL, PMF1, PMF1-BGLAP, PMM1, PMM2, PMPCA, PMS1, PMS2, PMS2P1, PMS2P2, PMS2P3, PMS2P5, PMVK, PNISR, PNKD, PNMA2, PNMA8A, PNMT, PNO1, PNPLA3, PNPLA7, PNPO, PNPT1, PNRC2, POC1A,
POC5, PODXL, POFUT1, POFUT2, POGK, POLA1, POLD2, POLDIP2, POLE, POLE4, POLL, POLQ, POLR1A, POLR1G, POLR1H, POLR2A, POLR2D, POLR2F, POLR2I, POLR2J, POLR2J3, POLR2J4, POLR2K, POLR2L, POLR3C,
POLR3D, POLR3E, POLR3F, POLR3GL, POLR3H, POLR3K, POM121C, POM121L2, POMC, POMK, POMZP3, PON2, PON3, POP1, POP4, POP7, POPDC1, POR, PORCN, POT1, POU2F1, POU6F1, PPARA, PPCDC, PPCS,
PPFIA1, PPFIBP1, PPFIBP2, PPIB, PPIE, PPIH, PPIL3, PPIL4, PPL, PPM1J, PPM1L, PPM1M, PPP1R12C, PPP1R13B, PPP1R14C, PPP1R1B, PPP1R21, PPP1R26, PPP1R36, PPP1R37, PPP1R3C, PPP1R3D, PPP1R3F, PPP1R3G, PPP1R42,
PPP1R8, PPP2R3B, PPP2R3C, PPP2R5C, PPP2R5E, PPP3CB, PPP4R1, PPP4R3B, PPP4R4, PPWD1, PRC1, PRCC, PRCP, PRDM10, PRDM10-DT, PRDM4, PRDX4, PRDX5, PRDX6, PRELID2, PRELID3A, PREPL, PRH1-PRR4, PRICKLE1, PRICKLE4,
PRIM2, PRIMPOL, PRKAA1, PRKAA2, PRKAB1, PRKAB2, PRKACA, PRKACB, PRKAG1, PRKAR2A, PRKAR2B, PRKCA, PRKCI, PRKCQ, PRKCSH, PRKCZ, PRKDC, PRKRA, PRKRIP1, PRMT1, PRMT2, PRMT5, PRMT7, PRMT9, PROCR,
PRORP, PRORSD1P, PROSER2, PROSER3, PRPF31, PRPF38A, PRPF4, PRPS2, PRPSAP2, PRR14, PRR5-ARHGAP8, PRR7, PRRG4, PRRT3, PRRT4, PRRX2, PRSS12, PRTFDC1, PRXL2A, PSAP, PSAT1, PSIP1, PSMA2, PSMA7, PSMB2,
PSMB3, PSMB4, PSMB7, PSMC1, PSMC3, PSMC3IP, PSMC4, PSMC6, PSMD10, PSMD11, PSMD13, PSMD14, PSMD2, PSMD3, PSMD5, PSMD9, PSME2, PSME3, PSME3IP1, PSMG1, PSMG4, PSPH, PSRC1, PTBP3, PTCD1,
PTCD2, PTCD3, PTCH2, PTCHD1, PTENP1, PTER, PTGDR, PTGER2, PTGES3, PTGFRN, PTGR2, PTGS1, PTGS2, PTH2R, PTK2, PTK7, PTMS, PTPA, PTPDC1, PTPMT1, PTPN12, PTPN13, PTPN14, PTPN18, PTPN2,
PTPN23, PTPN9, PTPRM, PTPRS, PTRHD1, PTTG1IP, PUDP, PUM3, PURB, PURG, PUS3, PVR, PVT1, PWP2, PXMP4, PXYLP1, PYCARD, PYCR1, PYCR2, PYCR3, PYGB, PYGL, PYGO2, QARS, QNG1,
QPCTL, QSER1, QSOX1, QTGAL, R3HCC1, RAB11B, RAB11FIP2, RAB11FIP3, RAB11FIP5, RAB15, RAB1A, RAB1B, RAB20, RAB23, RAB26, RAB27A, RAB27B, RAB28, RAB2B, RAB32, RAB33B, RAB35, RAB36, RAB38, RAB39A,
RAB3A, RAB3B, RAB3IL1, RAB40B, RAB4B, RAB4B-EGLN2, RAB6B, RAB6C, RAB9B, RABAC1, RABEPK, RABGEF1, RABL2B, RABL3, RABL6, RAC1, RAC3, RACGAP1, RAD1, RAD18, RAD21-AS1, RAD21L1, RAD23B, RAD51AP1, RAD51AP2,
RAD51C, RAD52, RAD54B, RAD54L, RAD9A, RAET1G, RAET1K, RAI14, RALA, RALBP1, RALGAPA1, RALGAPB, RALGDS, RAMAC, RAMP2, RAN, RANBP17, RANBP2, RANGAP1, RANGRF, RAP1GAP, RAP1GAP2, RAP1GDS1, RAP2A, RAP2B,
RAP2C, RAPGEF3, RAPGEF4, RAPGEF5, RAPGEF6, RAPGEFL1, RAPH1, RARA, RARG, RARRES1, RASA1, RASA2, RASAL2, RASD1, RASGEF1A, RASGRF2, RASL11B, RASL12, RASSF4, RASSF5, RASSF8, RAVER1, RAVER2, RB1CC1, RBBP7
